adult VLPl1 lineage neuron
Drosophila melanogaster, Alliance of Genome Resources curated wild-type expression

Any neuron (FBbt:00005106) that is part of some adult (FBbt:00003004) and develops from some neuroblast VLPl1 (FBbt:00050103).

Identifier: FBbt:00050105
Synonyms: adult VLPl1 lineage neuron
Parent terms: is a anterior ectoderm derivative; is a adult CNS neuron; part of adult VLPl1 lineage clone

Genes expressed here (1):
- Trhn (Tryptophan hydroxylase neuronal): (adult stage, in situ reporter) PMID:27618265
